Structure: lung epithelium (part 1 of 2)
Species: Mus musculus
Database: Alliance of Genome Resources curated wild-type expression
Identifier: EMAPA:32860
Parent terms: is a respiratory system epithelium; part of lung
Child terms with annotated genes: left lung epithelium (51); right lung epithelium (49); bronchiole epithelium (146); lobar bronchus epithelium (101); alveolus epithelium (68); lung rudiment epithelium (11)
Aspect: anatomical structure

Genes expressed here (566):
- 1700012B09Rik: (TS26, knock-in reporter) PMID:28666954; (TS24, RNA in situ) PMID:27914912; 4 more
- 1700024G13Rik: (TS24, RNA in situ) PMID:27914912; (TS22, RNA in situ) PMID:27914912; 1 more
- 4930449I24Rik: (TS24, RNA in situ) PMID:27914912
- 9030622O22Rik: (TS20, RNA in situ) PMID:24939938; (TS28, RNA in situ) PMID:24939938; 2 more
- Abca3: (TS28, immunohistochemistry) PMID:16982851
- Abcc4: (TS20, RNA in situ) PMID:28705898
- Abcf1: (TS28, knock-in reporter) PMID:28542262
- Ace2: (TS28, immunohistochemistry) PMID:17340620
- Acot7: (TS20, RNA in situ) PMID:28705898
- Acvr1b: (TS20, RNA in situ) PMID:7577669
- Adam17: (TS20, RNA in situ) PMID:11254358; (TS24, immunohistochemistry) PMID:14499647; 2 more
- Adamts18: (TS20, RNA in situ) PMID:28705898; (TS20, RNA in situ) PMID:31242448; 1 more
- Adamts6: (TS26, RNA in situ) PMID:41399538
- Adipor1: (TS20, RNA in situ) PMID:15939384
- Adm: (TS17, immunohistochemistry) PMID:9724050; (TS19, immunohistochemistry) PMID:9724050; 5 more
- Aff1: (TS19, RNA in situ) PMID:9365243; (TS21, RNA in situ) PMID:9365243; 1 more
- Ager: (TS24, immunohistochemistry) PMID:19679874
- Ago1: (TS19, RNA in situ) PMID:16036130
- Ago2: (TS19, RNA in situ) PMID:16036130
- Ago4 (argonaute RISC catalytic subunit 4): (TS19, RNA in situ) PMID:16036130
- Agrn: (TS26, knock-in reporter) PMID:11018052
- Aimp1: (TS22, RNA in situ) PMID:10878614
- Ak1: (TS20, RNA in situ) PMID:28705898
- Ak7 (adenylate kinase 7): (TS26, RNA in situ) PMID:27914912; (TS22, RNA in situ) PMID:27914912; 1 more
- Akt1: (TS25, immunohistochemistry) PMID:17394208
- Aldh1a1 (aldehyde dehydrogenase family 1, subfamily A1): (TS26, RNA in situ) PMID:32001436
- Amer1: (TS23, RNA in situ) PMID:20503382; (TS22, RNA in situ) PMID:20503382
- Angpt1 (angiopoietin 1): (TS27, immunohistochemistry) PMID:22917924; (TS26, immunohistochemistry) PMID:22917924; 2 more
- Anks4b: (TS25, immunohistochemistry) PMID:15461667
- Ano1: (TS22, RNA in situ) PMID:18729231; (TS26, RNA in situ) PMID:18585372; 5 more
- Ano6: (TS22, RNA in situ) PMID:18729231
- Ano9: (TS22, RNA in situ) PMID:18729231
- Anxa1: (TS20, RNA in situ) PMID:30254199; (TS19, RNA in situ) PMID:15556938
- Anxa3: (TS19, RNA in situ) PMID:15556938
- Anxa4: (TS20, RNA in situ) PMID:30254199
- Anxa6: (TS20, RNA in situ) PMID:30254199
- Apoa1 (apolipoprotein A-I): (TS25, RNA in situ) PMID:21756353
- Apoa2: (TS25, RNA in situ) PMID:21756353
- Apoc2 (apolipoprotein C2): (TS27, RNA in situ) PMID:21059267; (TS26, RNA in situ) PMID:21059267; 8 more
- Apoh (apolipoprotein H): (TS25, RNA in situ) PMID:21756353
- Aqp5: (TS24, immunohistochemistry) PMID:23341776; (TS25, RNA in situ) PMID:11959831; 7 more
- Arf6: (TS21, RNA in situ) PMID:21069828; (TS23, RNA in situ) PMID:21069828
- Arl13b (ADP-ribosylation factor-like 13B): (TS22, immunohistochemistry) PMID:32317081; (TS25, immunohistochemistry) PMID:32317081; 1 more
- Arnt: (TS20, immunohistochemistry) PMID:22094019; (TS22, RNA in situ) PMID:8589438; 5 more
- Arnt2: (TS20, RNA in situ) PMID:28705898; (TS21, RNA in situ) PMID:12502753; 1 more
- Atl2: (TS19, RNA in situ) PMID:12617806
- Atoh8: (TS22, RNA in situ) PMID:16937370
- Atp10a: (TS25, RNA in situ) PMID:11015572
- Atp11a: (TS25, RNA in situ) PMID:11015572
- Atp1a1: (TS28, RNA in situ) PMID:7573462; (TS27, RNA in situ) PMID:7573462
- Atp1b1 (ATPase, Na+/K+ transporting, beta 1 polypeptide): (TS27, RNA in situ) PMID:7573462; (TS26, RNA in situ) PMID:7573462; 3 more
- Atp23: (TS26, RNA in situ) PMID:35682694
- Atp8a1: (TS25, RNA in situ) PMID:11015572
- Aurkb: (TS23, immunohistochemistry) PMID:34121118; (TS21, immunohistochemistry) PMID:34121118; 2 more
- Axin2: (TS22, RNA in situ) PMID:11809808
- B4galnt4: (TS20, RNA in situ) PMID:28705898
- Bcl2: (TS20, immunohistochemistry) PMID:8030757
- Bcor: (TS23, RNA in situ) PMID:17344103
- Bex1: (TS19, RNA in situ) PMID:15328023
- Bmp4: (TS21, knock-in reporter) PMID:20336610; (TS24, RNA in situ) PMID:9006067; 12 more
- Bmp5: (TS22, RNA in situ) PMID:9475750
- Bmp7 (bone morphogenetic protein 7): (TS20, RNA in situ) PMID:7605753; (TS19, RNA in situ) PMID:8674409; 1 more
- Bmpr1a (bone morphogenetic protein receptor, type 1A): (TS28, immunohistochemistry) PMID:17823941; (TS19, RNA in situ) PMID:15556938; 1 more
- Bmpr1b: (TS20, RNA in situ) PMID:7750489; (TS28, immunohistochemistry) PMID:17823941
- Bmpr2: (TS28, immunohistochemistry) PMID:17823941
- Bmx (BMX non-receptor tyrosine kinase): (TS20, RNA in situ) PMID:11382770
- Brs3: (TS24, RNA in situ) PMID:12959933; (TS26, RNA in situ) PMID:12959933; 1 more
- Brwd1: (TS20, immunohistochemistry) PMID:12889071
- Bsg: (TS23, RNA in situ) PMID:9639355; (TS21, RNA in situ) PMID:9639355
- C1qtnf3: (TS26, RNA in situ) PMID:27914912; (TS24, RNA in situ) PMID:27914912; 1 more
- C79329: (TS19, RNA in situ) PMID:15328023
- Cachd1: (TS20, RNA in situ) PMID:28705898
- Cadm1: (TS21, immunohistochemistry) PMID:12799182; (TS21, RNA in situ) PMID:16382161; 2 more
- Calca: (TS26, immunohistochemistry) PMID:21408140; (TS26, immunohistochemistry) PMID:8609367; 7 more
- Calcrl: (TS19, RNA in situ) PMID:12617806
- Camsap2: (TS26, immunohistochemistry) PMID:30282632
- Camsap3: (TS26, immunohistochemistry) PMID:30282632
- Capn6: (TS19, RNA in situ) PMID:10559499; (TS20, RNA in situ) PMID:28705898
- Casp3: (TS26, immunohistochemistry) PMID:18213577
- Casr: (TS26, immunohistochemistry) PMID:18955379; (TS24, immunohistochemistry) PMID:18955379; 5 more
- Cblc: (TS22, RNA in situ) PMID:11162497
- Cbx4: (TS17, RNA in situ) PMID:18023262
- Ccdc40: (TS28, western) PMID:21131974
- Ccnd1: (TS20, RNA in situ) PMID:28705898; (TS21, immunohistochemistry) PMID:15136151
- Ccnd2: (TS21, immunohistochemistry) PMID:15136151
- Ccnd3: (TS21, immunohistochemistry) PMID:15136151
- Cd2ap: (TS18, immunohistochemistry) PMID:18177421; (TS23, immunohistochemistry) PMID:18177421
- Cd2bp2: (TS22, RNA in situ) PMID:26082520
- Cdca7: (TS20, RNA in situ) PMID:28705898
- Cdca7l: (TS20, RNA in situ) PMID:28705898
- Cdh1: (TS17, immunohistochemistry) PMID:21924257; (TS25, immunohistochemistry) PMID:34121118; 42 more
- Cdh16 (cadherin 16): (TS20, RNA in situ) PMID:10473139; (TS22, RNA in situ) PMID:10473139; 1 more
- Cdh3: (TS22, immunohistochemistry) PMID:3539943; (TS21, immunohistochemistry) PMID:2806125; 1 more
- Cdh4: (TS20, immunohistochemistry) PMID:9224674
- Cdhr5: (TS19, RNA in situ) PMID:15328023
- Cdkn1a: (TS22, RNA in situ) PMID:23341776; (TS23, RNA in situ) PMID:34927678; 4 more
- Cdkn1b: (TS22, immunohistochemistry) PMID:23341776; (TS22, RNA in situ) PMID:23341776
- Cdkn1c: (TS21, immunohistochemistry) PMID:11677056; (TS23, immunohistochemistry) PMID:11677056
- Cebpa: (TS24, immunohistochemistry) PMID:18632661
- Celsr1: (TS23, RNA in situ) PMID:11850187
- Cfap144 (cilia and flagella associated protein 144): (TS22, RNA in situ) PMID:27914912; (TS24, RNA in situ) PMID:27914912; 1 more
- Cfap157: (TS26, RNA in situ) PMID:27965440
- Cfap206 (cilia and flagella associated protein 206): (TS28, RNA in situ) PMID:32376681; (TS25, RNA in situ) PMID:32376681
- Cfap52: (TS26, RNA in situ) PMID:27914912; (TS22, RNA in situ) PMID:27914912; 1 more
- Chd2: (TS22, RNA in situ) PMID:30277262
- Chd7 (chromodomain helicase DNA binding protein 7): (TS20, RNA in situ) PMID:16207732; (TS20, RNA in situ) PMID:30277262; 1 more
- Chd8: (TS20, RNA in situ) PMID:30277262; (TS22, RNA in situ) PMID:30277262
- Chrna5: (TS28, immunohistochemistry) PMID:21143907; (TS23, immunohistochemistry) PMID:21143907; 4 more
- Cited2: (TS25, knock-in reporter) PMID:18358466
- Clcf1: (TS24, RNA in situ) PMID:15683542
- Cldn6: (TS24, immunohistochemistry) PMID:24970044; (TS21, immunohistochemistry) PMID:24970044; 7 more
- Cntfr: (TS24, RNA in situ) PMID:15683542
- Col11a1: (TS24, immunohistochemistry) PMID:11246003
- Col18a1: (TS21, immunohistochemistry) PMID:11290296
- Col1a1: (TS25, immunohistochemistry) PMID:18639653; (TS23, immunohistochemistry) PMID:18639653
- Col1a2 (collagen, type I, alpha 2): (TS23, immunohistochemistry) PMID:18639653; (TS25, immunohistochemistry) PMID:18639653
- Col27a1: (TS22, RNA in situ) PMID:12766169
- Col2a1: (TS20, RNA in situ) PMID:1297453
- Col4a1: (TS20, northern) PMID:7516699; (TS20, RNA in situ) PMID:8725284; 4 more
- Col4a2 (collagen, type IV, alpha 2): (TS22, immunohistochemistry) PMID:8725284; (TS20, RNA in situ) PMID:8725284; 2 more
- Col9a3: (TS20, RNA in situ) PMID:28705898
- Creb1: (TS26, immunohistochemistry) PMID:21408140; (TS24, immunohistochemistry) PMID:21408140
- Crebbp: (TS19, RNA in situ) PMID:12617806; (TS22, immunohistochemistry) PMID:10610021
- Creg2: (TS24, RNA in situ) PMID:27914912; (TS22, RNA in situ) PMID:27914912; 1 more
- Crh (corticotropin releasing hormone): (TS25, RNA in situ) PMID:21050473
- Crhbp: (TS25, RNA in situ) PMID:21050473
- Crhr1: (TS25, RNA in situ) PMID:21050473
- Crim1: (TS25, knock-in reporter) PMID:17106887
- Crispld2: (TS24, immunohistochemistry) PMID:31107524; (TS26, immunohistochemistry) PMID:31107524
- Crlf1: (TS20, RNA in situ) PMID:28705898; (TS24, RNA in situ) PMID:15683542
- Csrp2: (TS28, RNA in situ) PMID:11748300
- Ctbp1: (TS25, immunohistochemistry) PMID:31240265; (TS26, immunohistochemistry) PMID:31240265
- Ctbp2: (TS25, immunohistochemistry) PMID:31240265; (TS26, immunohistochemistry) PMID:31240265
- Ctnna1: (TS21, immunohistochemistry) PMID:8821035; (TS28, immunohistochemistry) PMID:8821035
- Ctnnb1: (TS17, immunohistochemistry) PMID:11731265; (TS20, immunohistochemistry) PMID:11731265; 3 more
- Ctnnd2: (TS20, RNA in situ) PMID:28705898
- Ctsd: (TS20, RNA in situ) PMID:17500053
- Ctsh: (TS22, RNA in situ) PMID:17500053; (TS20, RNA in situ) PMID:17500053; 2 more
- Ctsl: (TS20, RNA in situ) PMID:17500053
- Ctsz: (TS20, RNA in situ) PMID:17500053
- Cxcl12: (TS23, immunohistochemistry) PMID:19462459
- Cxcl2: (TS21, immunohistochemistry) PMID:11444905
- Cxcr2 (C-X-C motif chemokine receptor 2): (TS21, immunohistochemistry) PMID:11444905
- Cyp1b1: (TS19, RNA in situ) PMID:15556938
- Cyp21a1: (TS28, RNA in situ) PMID:28216153; (TS27, RNA in situ) PMID:28216153; 3 more
- Cyp26b1: (TS23, RNA in situ) PMID:32001436
- D17H6S56E-5: (TS23, RNA in situ) PMID:32017326; (TS20, RNA in situ) PMID:28705898
- Daam1: (TS17, RNA in situ) PMID:15533824
- Dag1: (TS18, immunohistochemistry) PMID:11798066; (TS21, RNA in situ) PMID:7790379; 1 more
- Dancr: (TS24, RNA in situ) PMID:24939938; (TS22, RNA in situ) PMID:24939938; 1 more
- Dcc: (TS26, immunohistochemistry) PMID:12799072; (TS20, immunohistochemistry) PMID:12799072; 3 more
- Dctd: (TS20, RNA in situ) PMID:28705898
- Dicer1: (TS19, RNA in situ) PMID:16036130
- Dixdc1: (TS25, RNA in situ) PMID:16378754
- Dlg1: (TS22, knock-in reporter) PMID:11238884
- Dlg5: (TS22, immunohistochemistry) PMID:23466739; (TS21, RNA in situ) PMID:23466739
- Dll1: (TS23, knock-in reporter) PMID:10473134; (TS23, RNA in situ) PMID:10473134; 2 more
- Dnai3: (TS22, RNA in situ) PMID:27914912; (TS26, RNA in situ) PMID:27914912; 1 more
- Dock7: (TS19, RNA in situ) PMID:15328023
- Drc1: (TS24, RNA in situ) PMID:27914912; (TS26, RNA in situ) PMID:27914912; 1 more
- Drc3 (dynein regulatory complex subunit 3): (TS22, RNA in situ) PMID:27914912; (TS26, RNA in situ) PMID:27914912; 1 more
- Dtl: (TS20, RNA in situ) PMID:28705898
- Dtna: (TS21, immunohistochemistry) PMID:15261837
- Eaf2: (TS23, RNA in situ) PMID:14517999
- Efnb2: (TS23, knock-in reporter) PMID:23649798
- Egfl6: (TS24, immunohistochemistry) PMID:18757743
- Egfr: (TS25, immunohistochemistry) PMID:9450632
- Eif4enif1: (TS22, RNA in situ) PMID:27914912; (TS24, RNA in situ) PMID:27914912; 1 more
- Elf5: (TS25, RNA in situ) PMID:17394208; (TS24, RNA in situ) PMID:17394208; 7 more
- Ep300: (TS22, immunohistochemistry) PMID:10610021
- Epas1 (endothelial PAS domain protein 1): (TS28, RNA in situ) PMID:9178256
- Epcam: (TS27, RNA in situ) PMID:34927678; (TS23, RNA in situ) PMID:34927678; 1 more
- Epha4: (TS20, RNA in situ) PMID:28705898; (TS19, RNA in situ) PMID:12617806
- Errfi1: (TS27, immunohistochemistry) PMID:19710174; (TS26, immunohistochemistry) PMID:19710174; 1 more
- Etl4 (enhancer trap locus 4): (TS23, RNA in situ) PMID:26678520
- Ets1: (TS22, RNA in situ) PMID:30728831
- Etv4: (TS20, RNA in situ) PMID:28705898; (TS17, RNA in situ) PMID:9285689; 2 more
- Etv5: (TS23, RNA in situ) PMID:9285689; (TS20, knock-in reporter) PMID:30923534; 6 more
- F3: (TS23, RNA in situ) PMID:8686734; (TS22, RNA in situ) PMID:8291612; 1 more
- Farp1: (TS22, RNA in situ) PMID:29791858
- Fbn1: (TS23, immunohistochemistry) PMID:36825302
- Fbn2: (TS20, RNA in situ) PMID:28705898
- Fgf1: (TS22, RNA in situ) PMID:16123981
- Fgf10: (TS17, RNA in situ) PMID:27826253
- Fgf9: (TS21, RNA in situ) PMID:16494859; (TS22, RNA in situ) PMID:16494859; 1 more
- Fgfr2: (TS24, RNA in situ) PMID:7655084; (TS21, immunohistochemistry) PMID:32127497; 9 more
- Fgfr3: (TS22, RNA in situ) PMID:16123981; (TS21, immunohistochemistry) PMID:32127497; 1 more
- Fgfr4: (TS22, RNA in situ) PMID:1723680; (TS18, RNA in situ) PMID:9056643
- Fjx1 (four jointed box 1): (TS22, RNA in situ) PMID:16059920
- Fkbp3: (TS21, RNA in situ) PMID:15908283
- Flt1: (TS24, immunohistochemistry) PMID:41015105
- Fn1: (TS23, immunohistochemistry) PMID:14499643; (TS24, immunohistochemistry) PMID:14499643
- Foxa1: (TS16, RNA in situ) PMID:8187630; (TS26, RNA in situ) PMID:17220277; 6 more
- Foxa2: (TS22, immunohistochemistry) PMID:10423398; (TS28, RNA in situ) PMID:24939938; 15 more
- Foxj1: (TS25, immunohistochemistry) PMID:10423398; (TS28, immunohistochemistry) PMID:10423398; 13 more
- Foxj2: (TS22, RNA in situ) PMID:11025217
- Foxp1: (TS25, immunohistochemistry) PMID:31240265; (TS20, immunohistochemistry) PMID:14516685; 6 more
- Foxp2: (TS26, immunohistochemistry) PMID:31240265; (TS26, RNA in situ) PMID:11959831; 9 more
- Foxp4 (forkhead box P4): (TS20, immunohistochemistry) PMID:14516685; (TS26, RNA in situ) PMID:14516685; 4 more
- Fras1: (TS22, knock-in reporter) PMID:15623520; (TS19, immunohistochemistry) PMID:15623520; 6 more
- Frem1: (TS24, immunohistochemistry) PMID:17251066; (TS20, immunohistochemistry) PMID:17251066; 3 more
- Frem2: (TS20, immunohistochemistry) PMID:17251066; (TS22, immunohistochemistry) PMID:17251066; 2 more
- Frem3: (TS24, immunohistochemistry) PMID:17251066; (TS22, immunohistochemistry) PMID:17251066; 1 more
- Frs3: (TS22, RNA in situ) PMID:15094036
- Fstl1: (TS25, RNA in situ) PMID:17129766
- Fzd7: (TS19, RNA in situ) PMID:18364260
- Gabpb1: (TS19, RNA in situ) PMID:12617806
- Gata6: (TS20, RNA in situ) PMID:9119112; (TS20, RNA in situ) PMID:24939938; 9 more
- Gata6os: (TS28, RNA in situ) PMID:24939938; (TS20, RNA in situ) PMID:24939938; 1 more
- Gja1: (TS19, RNA in situ) PMID:12617806; (TS20, RNA in situ) PMID:28705898
- Gm12397 (predicted gene 12397): (TS20, RNA in situ) PMID:28705898
- Gmnc: (TS26, RNA in situ) PMID:26882546
- Gprc5a: (TS26, knock-in reporter) PMID:15677768; (TS24, knock-in reporter) PMID:15677768
- Gpsm2: (TS22, western) PMID:21246661; (TS22, immunohistochemistry) PMID:21246661
- Gpx1: (TS28, immunohistochemistry) PMID:22326323
- Gpx4: (TS27, immunohistochemistry) PMID:22326323; (TS28, immunohistochemistry) PMID:22326323
- Grb14: (TS22, immunohistochemistry) PMID:39343875
- Grb7: (TS22, RNA in situ) PMID:9815134; (TS22, immunohistochemistry) PMID:39343875
- Grhl2: (TS22, RNA in situ) PMID:30728831; (TS23, immunohistochemistry) PMID:22955271; 1 more
- Grpr (gastrin releasing peptide receptor): (TS22, RNA in situ) PMID:12959933; (TS24, RNA in situ) PMID:12959933; 1 more
- Gtf2i: (TS20, immunohistochemistry) PMID:20642858; (TS18, immunohistochemistry) PMID:20642858; 1 more
- Gtf2ird1: (TS15, immunohistochemistry) PMID:12971990
- Hacd1: (TS21, RNA in situ) PMID:10644438
- Hbegf: (TS28, knock-in reporter) PMID:18069687; (TS27, knock-in reporter) PMID:18069687
- Hdc: (TS24, RNA in situ) PMID:27914912; (TS26, RNA in situ) PMID:27914912; 1 more
- Hes1 (hes family bHLH transcription factor 1): (TS20, RNA in situ) PMID:19609448
- Hes3: (TS22, RNA in situ) PMID:9152013
- Hes6: (TS22, RNA in situ) PMID:10906477; (TS20, RNA in situ) PMID:10906477; 1 more
- Hif1a: (TS22, immunohistochemistry) PMID:22094019; (TS26, immunohistochemistry) PMID:22094019; 1 more
- Hikeshi: (TS24, immunohistochemistry) PMID:16157679; (TS25, immunohistochemistry) PMID:16157679
- Hk2: (TS22, RNA in situ) PMID:17626619
- Hmcn2: (TS22, RNA in situ) PMID:34504132
- Hmga2: (TS21, immunohistochemistry) PMID:30654938
- Hmgn1: (TS20, immunohistochemistry) PMID:16382150; (TS24, immunohistochemistry) PMID:16382150
- Hmox1: (TS20, immunohistochemistry) PMID:37480265
- Hmox2: (TS20, immunohistochemistry) PMID:37480265
- Hnrnph1: (TS20, immunohistochemistry) PMID:11404082
- Hopx: (TS25, RNA in situ) PMID:12297045; (TS23, immunohistochemistry) PMID:14516659; 5 more
- Hoxa1: (TS19, RNA in situ) PMID:9415485
- Hoxa4: (TS19, RNA in situ) PMID:9415485
- Hoxb3: (TS19, RNA in situ) PMID:9415485
- Hoxb5: (TS22, immunohistochemistry) PMID:9450632; (TS23, immunohistochemistry) PMID:9450632; 1 more
- Hs3st3a1: (TS20, RNA in situ) PMID:28705898; (TS23, RNA in situ) PMID:32017326
- Hs3st3b1: (TS20, RNA in situ) PMID:32017326; (TS20, RNA in situ) PMID:28705898
- Hs6st1: (TS17, RNA in situ) PMID:15499561; (TS15, RNA in situ) PMID:15499561
- Htra1: (TS27, immunohistochemistry) PMID:15557215
- Hyls1: (TS20, RNA in situ) PMID:15843405; (TS23, RNA in situ) PMID:15843405
- Icam1: (TS26, immunohistochemistry) PMID:8937744; (TS27, immunohistochemistry) PMID:8937744; 1 more
- Id1: (TS20, RNA in situ) PMID:7637581
- Id2: (TS20, RNA in situ) PMID:7637581; (TS19, RNA in situ) PMID:12617806; 2 more
- Id3 (inhibitor of DNA binding 3): (TS22, RNA in situ) PMID:7547505; (TS25, RNA in situ) PMID:7547505
- Igf1: (TS26, immunohistochemistry) PMID:18213577
- Igf1r: (TS26, RNA in situ) PMID:7545402
- Igf2bp1: (TS20, immunohistochemistry) PMID:9891060
- Igf2r: (TS21, RNA in situ) PMID:9115713; (TS23, RNA in situ) PMID:9115713; 2 more
- Igfbp2: (TS20, RNA in situ) PMID:7545402; (TS23, RNA in situ) PMID:7545402
- Igfbp4: (TS26, RNA in situ) PMID:7545402
- Igfbp5: (TS26, RNA in situ) PMID:7545402
- Igsf8: (TS21, RNA in situ) PMID:12595239
- Ikzf2: (TS25, RNA in situ) PMID:9560339
- Inppl1: (TS23, RNA in situ) PMID:10610720
- Insc: (TS22, immunohistochemistry) PMID:21246661; (TS22, western) PMID:21246661
- Insm1: (TS24, knock-in reporter) PMID:26453796; (TS26, knock-in reporter) PMID:26453796; 3 more
- Iqcg: (TS24, RNA in situ) PMID:27914912; (TS26, RNA in situ) PMID:27914912; 1 more
- Irx1: (TS20, RNA in situ) PMID:11472847; (TS21, RNA in situ) PMID:16299054; 3 more
- Irx2: (TS17, RNA in situ) PMID:11472847; (TS20, RNA in situ) PMID:11472847; 3 more
- Irx3: (TS21, RNA in situ) PMID:11520674; (TS17, RNA in situ) PMID:11520674
- Irx5: (TS17, RNA in situ) PMID:11520674; (TS21, RNA in situ) PMID:11520674
- Isl1: (TS20, immunohistochemistry) PMID:18985716
- Itga1: (TS23, immunohistochemistry) PMID:10706142
- Itga2: (TS20, immunohistochemistry) PMID:8725284; (TS17, immunohistochemistry) PMID:8725284; 4 more
- Itga3: (TS17, immunohistochemistry) PMID:8725284; (TS22, immunohistochemistry) PMID:8725284; 5 more
- Itga6: (TS17, immunohistochemistry) PMID:8725284; (TS23, immunohistochemistry) PMID:8725284; 2 more
- Itga7: (TS19, RNA in situ) PMID:9019241
- Itgb1: (TS22, RNA in situ) PMID:7521231
- Itgb4: (TS22, immunohistochemistry) PMID:23466739
- Kbtbd11: (TS26, RNA in situ) PMID:27914912; (TS22, RNA in situ) PMID:27914912; 1 more
- Kdm2b: (TS20, RNA in situ) PMID:28705898
- Kdr: (TS28, immunohistochemistry) PMID:18323533
- KF876689 (expressed sequence KF876689): (TS22, RNA in situ) PMID:24939938; (TS24, RNA in situ) PMID:24939938; 1 more
- Kras: (TS28, immunohistochemistry) PMID:9362444
- Krit1: (TS20, RNA in situ) PMID:12204286
- Krt14: (TS26, immunohistochemistry) PMID:23341776; (TS22, immunohistochemistry) PMID:23341776; 1 more
- Krt18: (TS25, immunohistochemistry) PMID:21059267
- Krt8: (TS23, immunohistochemistry) PMID:23466739
- Lama1: (TS19, RNA in situ) PMID:1292752; (TS20, RNA in situ) PMID:7516699; 8 more
- Lamb1: (TS23, immunohistochemistry) PMID:1292752; (TS20, RNA in situ) PMID:7516699; 8 more
- Lamc1: (TS17, RNA in situ) PMID:8725284; (TS17, RNA in situ) PMID:1292752; 8 more
- Lamp3: (TS26, immunohistochemistry) PMID:32001436
- Larp1 (La ribonucleoprotein 1, translational regulator): (TS22, RNA in situ) PMID:10878606
- Lclat1: (TS22, RNA in situ) PMID:20503378
- Lef1: (TS20, RNA in situ) PMID:11731265; (TS22, RNA in situ) PMID:11731265; 5 more
- Lgr5: (TS22, RNA in situ) PMID:29769720
